Curated Gene Ontology annotations of one organism (part 3 of 4)
Evidence codes: EXP inferred from experiment; IC inferred by curator; IDA direct assay; IGI genetic interaction; IMP mutant phenotype; IPI physical interaction; ISS sequence or structural similarity; TAS traceable author statement

bicellular tight junction assembly (biological process, GO:0070830)
- RAB13: involved in, ISS

binding of sperm to zona pellucida (biological process, GO:0007339)
- ZP3: involved in, ISS

blastocyst formation (biological process, GO:0001825)
- ZP3: involved in, ISS

bradykinin catabolic process (biological process, GO:0010815)
- Ace: involved in, ISS

brain development (biological process, GO:0007420)
- NES: involved in, ISS

branch elongation involved in ureteric bud branching (biological process, GO:0060681)
- FGF1: involved in, ISS

brown fat cell differentiation (biological process, GO:0050873)
- C9DFG2: involved in, ISS

calcium import into the mitochondrion (biological process, GO:0036444)
- HSPA9: involved in, ISS

canonical glycolysis (biological process, GO:0061621)
- ENO1: involved in, ISS

cardiac epithelial to mesenchymal transition (biological process, GO:0060317)
- Q9ERB7: involved in, ISS

cardiac muscle cell proliferation (biological process, GO:0060038)
- Q9ERB7: involved in, ISS

cardioblast differentiation (biological process, GO:0010002)
- Q9ERB7: involved in, ISS

cell cycle G1/S phase transition (biological process, GO:0044843)
- CCNA2: involved in, ISS

cell migration (biological process, GO:0016477)
- Q9ERB7: involved in, ISS

cell morphogenesis (biological process, GO:0000902)
- Q9ERB7: involved in, ISS

cell-cell junction organization (biological process, GO:0045216)
- Q9ERB7: involved in, ISS

cell-cell signaling (biological process, GO:0007267)
- Lhx1: involved in, ISS

cellular detoxification of aldehyde (biological process, GO:0110095)
- PARK7: involved in, ISS
- ALDH1A1: involved in, ISS

cellular detoxification of cadmium ion (biological process, GO:0098849)
- ABCB6: involved in, ISS

cellular detoxification of methylglyoxal (biological process, GO:0140041)
- PARK7: involved in, ISS

cellular oxidant detoxification (biological process, GO:0098869)
- AMBP: involved in, ISS

cellular response to cAMP (biological process, GO:0071320)
- AANAT: involved in, ISS
- Pde4d (Phosphodiesterase): involved in, IDA PMID:19218243

cellular response to cell-matrix adhesion (biological process, GO:0071460)
- p15INK4b: involved in, ISS

cellular response to diacyl bacterial lipopeptide (biological process, GO:0071726)
- CD36: involved in, ISS

cellular response to epidermal growth factor stimulus (biological process, GO:0071364)
- ERBB2: involved in, ISS

cellular response to estradiol stimulus (biological process, GO:0071392)
- ESR1: involved in, ISS

cellular response to fatty acid (biological process, GO:0071398)
- UCP1: involved in, ISS

cellular response to follicle-stimulating hormone stimulus (biological process, GO:0071372)
- FSHR: involved in, ISS

cellular response to growth factor stimulus (biological process, GO:0071363)
- ERBB2: involved in, ISS

cellular response to heat (biological process, GO:0034605)
- FGF1: involved in, ISS

cellular response to hormone stimulus (biological process, GO:0032870)
- UCP1: involved in, ISS

cellular response to insulin stimulus (biological process, GO:0032869)
- inhbb: involved in, ISS
- RAB13: involved in, ISS
- C9DFG2: involved in, ISS

cellular response to lipopolysaccharide (biological process, GO:0071222)
- VIM: involved in, ISS

cellular response to low-density lipoprotein particle stimulus (biological process, GO:0071404)
- CD36: involved in, ISS

cellular response to muramyl dipeptide (biological process, GO:0071225)
- VIM: involved in, ISS

cellular response to nutrient (biological process, GO:0031670)
- p15INK4b: involved in, ISS

cellular response to oxidative stress (biological process, GO:0034599)
- PARK7: involved in, ISS

cellular response to oxygen levels (biological process, GO:0071453)
- NDUFS2: involved in, ISS

cellular response to reactive oxygen species (biological process, GO:0034614)
- AMBP: involved in, ISS
- UCP1: involved in, ISS

cellular response to starvation (biological process, GO:0009267)
- inhbb: involved in, ISS

cellular response to xenobiotic stimulus (biological process, GO:0071466)
- C9DFG2: involved in, ISS

cellular response to zinc ion (biological process, GO:0071294)
- MT2: involved in, ISS

cerebellar Purkinje cell differentiation (biological process, GO:0021702)
- Lhx1: involved in, ISS

cerebellar Purkinje cell-granule cell precursor cell signaling (biological process, GO:0021937)
- Lhx1: involved in, ISS

cerebellum development (biological process, GO:0021549)
- Lhx1: involved in, ISS
- NEUROD1: involved in, ISS

cervix development (biological process, GO:0060067)
- Lhx1: involved in, ISS

cholesterol import (biological process, GO:0070508)
- CD36: involved in, ISS

cholesterol metabolic process (biological process, GO:0008203)
- CYP11A1: involved in, ISS

cholesterol transport (biological process, GO:0030301)
- CETP: involved in, ISS

chondrocyte differentiation (biological process, GO:0002062)
- NFIB: involved in, ISS

chromosome segregation (biological process, GO:0007059)
- RCC1: involved in, ISS

cilium organization (biological process, GO:0044782)
- ROPN1 (Ropporin-1): involved in, ISS

circadian behavior (biological process, GO:0048512)
- TP53: involved in, ISS

circadian regulation of gene expression (biological process, GO:0032922)
- BMAL1: involved in, ISS

circadian rhythm (biological process, GO:0007623)
- AANAT: involved in, ISS

club cell differentiation (biological process, GO:0060486)
- NFIB: involved in, ISS

cochlea morphogenesis (biological process, GO:0090103)
- Pou3f4 (POU domain, class 3, transcription factor 4): involved in, ISS

collagen fibril organization (biological process, GO:0030199)
- Q9ERB7: involved in, ISS

comma-shaped body morphogenesis (biological process, GO:0072049)
- Lhx1: involved in, ISS

commissural neuron axon guidance (biological process, GO:0071679)
- NFIB: involved in, ISS

cortical actin cytoskeleton organization (biological process, GO:0030866)
- RAB13: involved in, ISS

cytochrome c metabolic process (biological process, GO:1903606)
- AMBP: involved in, ISS

cytosol to ERGIC protein transport (biological process, GO:0106273)
- TMED10: involved in, ISS

defense response to bacterium (biological process, GO:0042742)
- NAGK: involved in, ISS
- CASP7: acts upstream of, ISS

dendritic cell migration (biological process, GO:0036336)
- ALOX5: involved in, ISS

dentate gyrus development (biological process, GO:0021542)
- NEUROD1: involved in, ISS

deoxyribonucleotide biosynthetic process (biological process, GO:0009263)
- RRM2: involved in, ISS

desensitization of G protein-coupled receptor signaling pathway (biological process, GO:0002029)
- GRK2: involved in, ISS

detoxification of copper ion (biological process, GO:0010273)
- PARK7: involved in, ISS

detoxification of hydrogen peroxide (biological process, GO:0061691)
- PARK7: involved in, ISS

diacylglycerol metabolic process (biological process, GO:0046339)
- DGKH: involved in, IDA PMID:8702685

dolichyl monophosphate biosynthetic process (biological process, GO:0043048)
- Srd5a3: involved in, ISS

dorsal spinal cord interneuron posterior axon guidance (biological process, GO:0097379)
- Lhx1: involved in, ISS

dorsal/ventral pattern formation (biological process, GO:0009953)
- Lhx1: involved in, ISS

double-strand break repair (biological process, GO:0006302)
- Babam2: involved in, ISS

ectoderm formation (biological process, GO:0001705)
- Lhx1: involved in, ISS

egg coat formation (biological process, GO:0035803)
- ZP3: involved in, ISS

embryonic camera-type eye development (biological process, GO:0031076)
- NES: involved in, ISS

embryonic digestive tract development (biological process, GO:0048566)
- Q9ERB7: involved in, ISS

embryonic pattern specification (biological process, GO:0009880)
- Lhx1: involved in, ISS

embryonic retina morphogenesis in camera-type eye (biological process, GO:0060059)
- Lhx1: involved in, ISS

embryonic viscerocranium morphogenesis (biological process, GO:0048703)
- Lhx1: involved in, ISS

endocrine pancreas development (biological process, GO:0031018)
- NEUROD1: involved in, ISS

endocrine signaling (biological process, GO:0038002)
- C9DFG2: involved in, ISS

endocytic recycling (biological process, GO:0032456)
- RAB13: involved in, ISS

endoderm formation (biological process, GO:0001706)
- Lhx1: involved in, ISS

endosomal transport (biological process, GO:0016197)
- RAB13: involved in, ISS

endothelial cell chemotaxis (biological process, GO:0035767)
- RAB13: involved in, ISS

energy homeostasis (biological process, GO:0097009)
- CD36: involved in, ISS

enteroendocrine cell differentiation (biological process, GO:0035883)
- NEUROD1: involved in, ISS

entrainment of circadian clock by photoperiod (biological process, GO:0043153)
- TP53: involved in, ISS

epithelial cell differentiation (biological process, GO:0030855)
- Q9ERB7: acts upstream of, ISS

epithelial to mesenchymal transition (biological process, GO:0001837)
- Q9ERB7: involved in, ISS

epithelium development (biological process, GO:0060429)
- Lhx1: involved in, ISS
- KRT8: involved in, ISS

error-free translesion synthesis (biological process, GO:0070987)
- POLD1: involved in, ISS

erythrocyte differentiation (biological process, GO:0030218)
- HSPA9: involved in, ISS

establishment of Sertoli cell barrier (biological process, GO:0097368)
- RAB13: involved in, ISS

estrogen metabolic process (biological process, GO:0008210)
- CYP1A2: involved in, ISS
- CYP1A1: involved in, ISS

extrinsic apoptotic signaling pathway (biological process, GO:0097191)
- Q9ERB7: involved in, ISS

eye development (biological process, GO:0001654)
- Q9ERB7: involved in, ISS

fat cell differentiation (biological process, GO:0045444)
- inhbb: involved in, ISS

fatty acid beta-oxidation (biological process, GO:0006635)
- C9DFG2: involved in, ISS

fatty acid homeostasis (biological process, GO:0055089)
- POLD1: involved in, ISS

fatty acid oxidation (biological process, GO:0019395)
- C9DFG2: involved in, ISS

fibroblast growth factor receptor signaling pathway (biological process, GO:0008543)
- FGF1: involved in, ISS

flagellated sperm motility (biological process, GO:0030317)
- ROPN1: involved in, ISS
- TEKT2: involved in, ISS
- TEKT3: involved in, ISS

follicle-stimulating hormone signaling pathway (biological process, GO:0042699)
- FSHR: involved in, ISS

forebrain regionalization (biological process, GO:0021871)
- Lhx1: involved in, ISS

fructosamine catabolic process (biological process, GO:0030392)
- ALDH1A1: involved in, ISS

gastrulation with mouth forming second (biological process, GO:0001702)
- Lhx1: involved in, ISS

generation of precursor metabolites and energy (biological process, GO:0006091)
- GNPDA1: involved in, ISS

glial cell differentiation (biological process, GO:0010001)
- NFIB: involved in, ISS

glial cell migration (biological process, GO:0008347)
- Q9ERB7: involved in, ISS

gliogenesis (biological process, GO:0042063)
- NDUFS2: involved in, ISS

glucocorticoid biosynthetic process (biological process, GO:0006704)
- STAR: involved in, ISS

glucose homeostasis (biological process, GO:0042593)
- PARK7: involved in, ISS
- ALOX5: involved in, ISS
- GCG: involved in, ISS
- C9DFG2: involved in, ISS
- FFAR1: involved in, ISS

glucose mediated signaling pathway (biological process, GO:0010255)
- NKX6-1: involved in, IDA PMID:21108535

glucose metabolic process (biological process, GO:0006006)
- DCXR: involved in, IDA PMID:11882650
- C9DFG2: involved in, ISS

glutathione derivative biosynthetic process (biological process, GO:1901687)
- GSTP1: involved in, ISS

glutathione metabolic process (biological process, GO:0006749)
- GSTP1: involved in, ISS
- GSTM5: involved in, ISS

glyceraldehyde-3-phosphate biosynthetic process (biological process, GO:0046166)
- TPI1: involved in, ISS

glycoprotein biosynthetic process (biological process, GO:0009101)
- DAD1: involved in, ISS

hair follicle development (biological process, GO:0001942)
- Q9ERB7: involved in, ISS
- inhba: involved in, ISS

head development (biological process, GO:0060322)
- Lhx1: involved in, ISS

heart development (biological process, GO:0007507)
- Q9ERB7: involved in, ISS
- ISL1: involved in, ISS

heart morphogenesis (biological process, GO:0003007)
- Q9ERB7: involved in, ISS

hematopoietic progenitor cell differentiation (biological process, GO:0002244)
- inhba: involved in, ISS

heme metabolic process (biological process, GO:0042168)
- ABCB6: involved in, ISS

heme transmembrane transport (biological process, GO:0035351)
- ABCB6: involved in, ISS

hemidesmosome assembly (biological process, GO:0031581)
- COL17A1: involved in, ISS

hemoglobin biosynthetic process (biological process, GO:0042541)
- inhba: involved in, ISS

hemoglobin metabolic process (biological process, GO:0020027)
- AMBP: involved in, ISS

hepatocyte proliferation (biological process, GO:0072574)
- FGL1: involved in, ISS

hepoxilin biosynthetic process (biological process, GO:0051122)
- GSTP1: involved in, ISS

high-density lipoprotein particle remodeling (biological process, GO:0034375)
- CETP: involved in, ISS

histidyl-tRNA aminoacylation (biological process, GO:0006427)
- HARS1: involved in, ISS

hormone biosynthetic process (biological process, GO:0042446)
- CYP17A1: involved in, ISS

hormone catabolic process (biological process, GO:0042447)
- Ace: involved in, ISS

hormone metabolic process (biological process, GO:0042445)
- Ace: involved in, ISS

humoral immune response (biological process, GO:0006959)
- ALOX5: involved in, ISS

humoral immune response mediated by circulating immunoglobulin (biological process, GO:0002455)
- ZP3: involved in, ISS

immune complex clearance (biological process, GO:0002434)
- CLU: involved in, ISS

inner ear development (biological process, GO:0048839)
- NEUROD1: involved in, ISS

insulin secretion (biological process, GO:0030073)
- PARK7: involved in, ISS

intermediate filament organization (biological process, GO:0045109)
- VIM: involved in, ISS
- DES: involved in, ISS
- KRT8: involved in, ISS

intermediate filament polymerization (biological process, GO:0045107)
- VIM: involved in, IDA PMID:8634266

intestinal absorption (biological process, GO:0050892)
- CD36: involved in, ISS

intestinal cholesterol absorption (biological process, GO:0030299)
- CD36: involved in, ISS

intestinal epithelial cell differentiation (biological process, GO:0060575)
- CDX2: involved in, ISS

intracellular cholesterol transport (biological process, GO:0032367)
- STAR: involved in, ISS

intracellular signal transduction (biological process, GO:0035556)
- Q3Y524: involved in, ISS
- ERBB2: involved in, ISS

iron-sulfur cluster assembly (biological process, GO:0016226)
- HSPA9: involved in, ISS

kidney development (biological process, GO:0001822)
- Lhx1: involved in, ISS
- Ace: involved in, ISS

lactate transmembrane transport (biological process, GO:0035873)
- SLC16A7: involved in, ISS

lateral motor column neuron migration (biological process, GO:0097477)
- Lhx1: involved in, ISS

leukocyte chemotaxis involved in inflammatory response (biological process, GO:0002232)
- ALOX5: involved in, ISS

leukocyte migration involved in inflammatory response (biological process, GO:0002523)
- ALOX5: involved in, ISS

leukotriene A4 biosynthetic process (biological process, GO:1901753)
- ALOX5: involved in, ISS

leukotriene biosynthetic process (biological process, GO:0019370)
- ALOX5: involved in, ISS

lipid phosphorylation (biological process, GO:0046834)
- DGKH: involved in, IDA PMID:8702685

lipoxin biosynthetic process (biological process, GO:2001301)
- ALOX5: involved in, ISS

long-chain fatty acid import into cell (biological process, GO:0044539)
- CD36: involved in, ISS

low-density lipoprotein particle clearance (biological process, GO:0034383)
- C9DFG2: involved in, ISS

lung ciliated cell differentiation (biological process, GO:0061141)
- NFIB: involved in, ISS

lymphocyte apoptotic process (biological process, GO:0070227)
- CASP7: involved in, ISS

maintenance of lens transparency (biological process, GO:0036438)
- ALDH1A1: involved in, ISS

maintenance of protein localization in endoplasmic reticulum (biological process, GO:0035437)
- HSPA5: involved in, ISS

male gonad development (biological process, GO:0008584)
- inhba: involved in, ISS

megakaryocyte differentiation (biological process, GO:0030219)
- p15INK4b: involved in, ISS

melatonin biosynthetic process (biological process, GO:0030187)
- AANAT: involved in, ISS

mesonephric epithelium development (biological process, GO:0072163)
- FGF1: involved in, ISS

methylglyoxal biosynthetic process (biological process, GO:0019242)
- TPI1: involved in, ISS

methylglyoxal metabolic process (biological process, GO:0009438)
- PARK7: NOT involved in, ISS

microtubule cytoskeleton organization (biological process, GO:0000226)
- GAPDH: involved in, ISS

mitochondrial electron transport, NADH to ubiquinone (biological process, GO:0006120)
- NDUFS1: involved in, ISS
- NDUFS2: involved in, ISS
- NDUFS3: involved in, ISS

mitochondrial outer membrane permeabilization (biological process, GO:0097345)
- VDAC2: involved in, ISS

mitochondrial respiratory chain complex I assembly (biological process, GO:0032981)
- NDUFS1: involved in, ISS
- NDUFS2: involved in, ISS
- NDUFS3: involved in, ISS

mitochondrial translation (biological process, GO:0032543)
- TUFM: involved in, ISS

mitochondrial transmembrane transport (biological process, GO:1990542)
- UCP1: involved in, ISS

mitochondrion organization (biological process, GO:0007005)
- PARK7: involved in, ISS

mitotic G2 DNA damage checkpoint signaling (biological process, GO:0007095)
- Babam2: involved in, ISS

monoatomic anion transport (biological process, GO:0006820)
- VDAC2: involved in, ISS

motor neuron axon guidance (biological process, GO:0008045)
- Lhx1: involved in, ISS

motor neuron migration (biological process, GO:0097475)
- VEGFA (Vascular endothelial growth factor A): involved in, ISS

negative regulation of DNA-templated transcription (biological process, GO:0045892)
- ZP3: involved in, ISS
- Lhx1: involved in, ISS
- CRYAB: involved in, ISS
- TP53: involved in, ISS
- ZEB1: involved in, ISS
- MDM2: involved in, ISS
- BMAL1: involved in, ISS

negative regulation of ERK1 and ERK2 cascade (biological process, GO:0070373)
- C9DFG2: involved in, ISS

negative regulation of G protein-coupled receptor signaling pathway (biological process, GO:0045744)
- ADRB2: involved in, ISS

negative regulation of G1/S transition of mitotic cell cycle (biological process, GO:2000134)
- inhba: involved in, ISS
- p15INK4b: involved in, ISS

negative regulation of IRE1-mediated unfolded protein response (biological process, GO:1903895)
- HSPA5: involved in, ISS

negative regulation of MAP kinase activity (biological process, GO:0043407)
- C9DFG2: involved in, ISS

negative regulation of T cell activation (biological process, GO:0050868)
- FGL1: involved in, ISS

negative regulation of TOR signaling (biological process, GO:0032007)
- BMAL1: involved in, ISS

negative regulation of activation of membrane attack complex (biological process, GO:0001971)
- CLU: involved in, ISS

negative regulation of amyloid fibril formation (biological process, GO:1905907)
- CLU: involved in, ISS

negative regulation of angiogenesis (biological process, GO:0016525)
- ALOX5: involved in, ISS

negative regulation of binding of sperm to zona pellucida (biological process, GO:2000360)
- ZP3: involved in, ISS

negative regulation of blood pressure (biological process, GO:0045776)
- C9DFG2: involved in, ISS

negative regulation of cAMP/PKA signal transduction (biological process, GO:0141162)
- RAB13: involved in, ISS

negative regulation of canonical NF-kappaB signal transduction (biological process, GO:0043124)
- ESR1: involved in, ISS
- C9DFG2: involved in, ISS

negative regulation of canonical Wnt signaling pathway (biological process, GO:0090090)
- Q3Y524: involved in, ISS

negative regulation of cardiac muscle cell apoptotic process (biological process, GO:0010667)
- ADRB2: involved in, ISS

negative regulation of cell growth (biological process, GO:0030308)
- Q9ERB7: involved in, ISS
- inhba: involved in, ISS

negative regulation of cell migration (biological process, GO:0030336)
- C9DFG2: involved in, ISS

negative regulation of cell population proliferation (biological process, GO:0008285)
- Q9ERB7: involved in, ISS
- inhba: involved in, ISS
- p15INK4b: involved in, ISS

negative regulation of cell-matrix adhesion (biological process, GO:0001953)
- PLET1: involved in, ISS

negative regulation of complement activation (biological process, GO:0045916)
- CLU: involved in, ISS

negative regulation of complement-dependent cytotoxicity (biological process, GO:1903660)
- CLU: involved in, ISS

negative regulation of endothelial cell proliferation (biological process, GO:0001937)
- ALOX5: involved in, ISS

negative regulation of epithelial cell proliferation (biological process, GO:0050680)
- Q9ERB7: involved in, ISS
- p15INK4b: involved in, ISS

negative regulation of epithelial cell proliferation involved in lung morphogenesis (biological process, GO:2000795)
- NFIB: involved in, ISS

negative regulation of erythrocyte differentiation (biological process, GO:0045647)
- HSPA9: involved in, ISS

negative regulation of fat cell differentiation (biological process, GO:0045599)
- C9DFG2: involved in, ISS
- BMAL1: involved in, ISS

negative regulation of ferroptosis (biological process, GO:0110076)
- GSTP1: involved in, ISS

negative regulation of follicle-stimulating hormone secretion (biological process, GO:0046882)
- inhbb: involved in, ISS

negative regulation of gluconeogenesis (biological process, GO:0045721)
- C9DFG2: involved in, ISS

negative regulation of granulocyte differentiation (biological process, GO:0030853)
- C9DFG2: involved in, ISS

negative regulation of growth (biological process, GO:0045926)
- MT2: involved in, ISS

negative regulation of hematopoietic stem cell differentiation (biological process, GO:1902037)
- HSPA9: involved in, ISS
- TCF15: involved in, ISS

negative regulation of hemopoiesis (biological process, GO:1903707)
- HSPA9: involved in, ISS

negative regulation of hepatocyte apoptotic process (biological process, GO:1903944)
- KRT8: involved in, ISS

negative regulation of hepatocyte growth factor production (biological process, GO:0032686)
- inhbb: involved in, ISS

negative regulation of heterotypic cell-cell adhesion (biological process, GO:0034115)
- C9DFG2: involved in, ISS

negative regulation of inflammatory response (biological process, GO:0050728)
- ALOX5: involved in, ISS
- C9DFG2: involved in, ISS

negative regulation of insulin secretion (biological process, GO:0046676)
- inhbb: involved in, ISS

negative regulation of macrophage cytokine production (biological process, GO:0010936)
- Q9ERB7: involved in, ISS

negative regulation of macrophage derived foam cell differentiation (biological process, GO:0010745)
- C9DFG2: involved in, ISS

negative regulation of macrophage differentiation (biological process, GO:0045650)
- C9DFG2: involved in, ISS

negative regulation of mesenchymal cell apoptotic process (biological process, GO:2001054)
- Pou3f4: involved in, ISS

negative regulation of mesenchymal cell proliferation involved in lung development (biological process, GO:2000791)
- NFIB: involved in, ISS

negative regulation of metanephric mesenchymal cell migration (biological process, GO:2000590)
- C9DFG2: involved in, ISS

negative regulation of nuclear receptor-mediated glucocorticoid signaling pathway (biological process, GO:2000323)
- BMAL1: involved in, ISS

negative regulation of phagocytosis (biological process, GO:0050765)
- C9DFG2: involved in, ISS

negative regulation of platelet-derived growth factor receptor signaling pathway (biological process, GO:0010642)
- C9DFG2: involved in, ISS

negative regulation of platelet-derived growth factor receptor-alpha signaling pathway (biological process, GO:2000584)
- C9DFG2: involved in, ISS

negative regulation of protein-containing complex assembly (biological process, GO:0031333)
- HSPA5: involved in, ISS

negative regulation of reactive oxygen species biosynthetic process (biological process, GO:1903427)
- PARK7: involved in, ISS

negative regulation of relaxation of smooth muscle (biological process, GO:1901081)
- GRK2: involved in, ISS

negative regulation of response to endoplasmic reticulum stress (biological process, GO:1903573)
- ALOX5: involved in, ISS

negative regulation of signal transduction by p53 class mediator (biological process, GO:1901797)
- Aars1: involved in, ISS

negative regulation of smooth muscle cell apoptotic process (biological process, GO:0034392)
- ESR1: involved in, ISS

negative regulation of sprouting angiogenesis (biological process, GO:1903671)
- ALOX5: involved in, ISS

negative regulation of synaptic transmission (biological process, GO:0050805)
- C9DFG2: involved in, ISS

negative regulation of transcription by RNA polymerase II (biological process, GO:0000122)
- NKX6-1: involved in, IMP PMID:21108535
- HCFC1: involved in, ISS
- MAZ: involved in, ISS
- MDM2: involved in, ISS

negative regulation of tumor necrosis factor production (biological process, GO:0032720)
- C9DFG2: involved in, ISS

negative regulation of tumor necrosis factor-mediated signaling pathway (biological process, GO:0010804)
- C9DFG2: involved in, ISS

negative regulation of vascular associated smooth muscle cell migration (biological process, GO:1904753)
- C9DFG2: involved in, ISS

negative regulation of vascular associated smooth muscle cell proliferation (biological process, GO:1904706)
- C9DFG2: involved in, ISS

negative regulation of vascular wound healing (biological process, GO:0061044)
- ALOX5: involved in, ISS

negative regulation of wound healing (biological process, GO:0061045)
- ALOX5: involved in, ISS

nephric duct morphogenesis (biological process, GO:0072178)
- Lhx1: involved in, ISS

neural precursor cell proliferation (biological process, GO:0061351)
- NDUFS2: involved in, ISS

neuroendocrine cell differentiation (biological process, GO:0061101)
- Q3Y524: involved in, ISS

neurogenesis (biological process, GO:0022008)
- NDUFS2: involved in, ISS

neuron apoptotic process (biological process, GO:0051402)
- GAPDH: involved in, ISS

neuron projection development (biological process, GO:0031175)
- RAB13: involved in, ISS

nuclear envelope organization (biological process, GO:0006998)
- DES: involved in, ISS

nuclear receptor-mediated steroid hormone signaling pathway (biological process, GO:0030518)
- ESR1: involved in, ISS

odontogenesis (biological process, GO:0042476)
- inhba: involved in, ISS

oocyte development (biological process, GO:0048599)
- ZP3: involved in, ISS

ovarian follicle development (biological process, GO:0001541)
- inhba: involved in, ISS

oviduct development (biological process, GO:0060066)
- Lhx1: involved in, ISS

oviduct epithelium development (biological process, GO:0035846)
- Lhx1: involved in, ISS

oxidative stress-induced premature senescence (biological process, GO:0090403)
- BMAL1: involved in, ISS

pancreas development (biological process, GO:0031016)
- NKX6-1: involved in, IMP PMID:21108535

paramesonephric duct development (biological process, GO:0061205)
- Lhx1: involved in, ISS

pattern specification process (biological process, GO:0007389)
- Lhx1: involved in, ISS

peptidyl-cysteine S-trans-nitrosylation (biological process, GO:0035606)
- GAPDH: involved in, ISS

peptidyl-methionine modification (biological process, GO:0018206)
- APOAI: involved in, ISS

peptidyl-serine phosphorylation (biological process, GO:0018105)
- Hipk2: involved in, ISS

peptidyl-threonine phosphorylation (biological process, GO:0018107)
- CAD: acts upstream of or within, IDA PMID:11986331

phosphatidic acid biosynthetic process (biological process, GO:0006654)
- DGKH: involved in, IDA PMID:8702685

phospholipase C-activating G protein-coupled receptor signaling pathway (biological process, GO:0007200)
- ESR1: involved in, ISS

phospholipase C-activating tachykinin receptor signaling pathway (biological process, GO:0007209)
- TACR2: involved in, ISS

phospholipid transport (biological process, GO:0015914)
- MTTP: involved in, ISS

plasma lipoprotein particle assembly (biological process, GO:0034377)
- MTTP: involved in, ISS

platelet activation (biological process, GO:0030168)
- PDIA6: involved in, ISS

platelet aggregation (biological process, GO:0070527)
- PDIA6: involved in, ISS

polyamine biosynthetic process (biological process, GO:0006596)
- SAT1: involved in, ISS

porphyrin-containing compound metabolic process (biological process, GO:0006778)
- ABCB6: involved in, ISS

positive regulation of B cell proliferation (biological process, GO:0030890)
- TCF3: involved in, ISS

positive regulation of D-glucose import across plasma membrane (biological process, GO:0046326)
- C9DFG2: involved in, ISS

positive regulation of DNA repair (biological process, GO:0045739)
- Babam2: involved in, ISS
- Wrap53: involved in, ISS

Organism: Mesocricetus auratus
